Gene list: FaDu
Species: Homo sapiens
Database: Enrichr library DepMap WG CRISPR Screens Sanger CellLines 2019
Set type: genes whose CRISPR knockout reduces the fitness of a cancer cell line
Resource: https://depmap.org/

Genes (513):
AARS2, ACAD9, ACIN1, ACTR1A, ACTR8, ADAT2, ADAT3, AIRIM, AK4, AKTIP, ALG13, AMD1, AMY1B, ANAPC15, ANKRD18A, ANLN, AQP7, ARMC10, ASCC3, ASH2L, ATP5F1C, ATP5MC1, ATP5MJ, ATP5PB, ATP5PD,
ATP5PO, ATP6V0E1, AURKAIP1, BAK1, BARD1, BCS1L, BLM, BNIP3, BOLA3, BPTF, BRAP, BRAT1, BRD1, BTAF1, BTBD7, C12orf75, C1D, C2orf76, CCAR1, CCDC12, CCDC51, CCDC86, CCNL1, CD3D, CD52,
CENATAC, CENPP, CENPQ, CFAP20, CFAP97D1, CFL1, CHCHD2, CHCHD3, CHMP5, CHORDC1, CLASRP, CLPB, CMTR1, COA3, COA5, COPS3, COQ4, COX10, COX11, COX14, COX15, COX16, COX19, COX20, COX4I1,
COX5A, COX6B1, COX7C, COX8A, CPOX, CRIPTO, CRLS1, CSTF1, CTAG1B, CTAGE9, CUL1, CYC1, CYCS, DAP, DARS2, DCTN4, DDX1, DDX42, DDX51, DEFB103B, DEFB128, DHPS, DHX33, DHX35, DMAC2,
DNAAF10, DNAJC9, DNM1L, DNMT1, DOHH, DPAGT1, DPY30, DROSHA, DSTN, EBPL, EIF3H, EIF4B, EIF4E2, EIF4G1, EIF4G2, ELP2, ELP5, ELP6, EMB, EMC3, EMC7, ERCC6-PGBD3, EXOSC10, FAM133B, FAM25A,
FAR2, FARS2, FBLIM1, FCGR1A, FDXR, FECH, FMC1-LUC7L2, FNTB, FOXN3, FTSJ3, FUBP1, FXN, GAGE12H, GATB, GCSH, GEN1, GFER, GFM1, GLRX5, GMNN, GNB1L, GOT2, GPATCH1, GPHRA, GPHRB,
GTF2H2, GTF2H3, GTF2H4, GTF3C3, GTF3C4, GTF3C5, GTPBP1, GTPBP10, GTSE1, H2AB1, H2AC4, H2AZ1, H2BC12, HCCS, HEPN1, HIGD2A, HIKESHI, HMGB1, HMGN1, HNRNPM, HSBP1, HSCB, HSD17B10, HSD17B12, IDH3A,
IDI1, IER3IP1, IGLON5, ING3, INO80B, INTS10, INTS5, IQCB1, IRX1, ISCA1, ISY1-RAB43, KRTAP19-6, KRTAP23-1, LARS2, LCE2B, LCE3D, LGALS9, LLPH, LRPPRC, LRRC37A3, LSM10, LY75-CD302, LYPLA1, MARS2, MATR3,
MBTPS1, MCL1, MCMBP, MCPH1, MCTS1, METAP1, METAP2, METTL17, METTL18, METTL5, MICOS10, MIPEP, MIS18A, MMGT1, MNAT1, MRE11, MRGBP, MRM2, MRPL10, MRPL11, MRPL14, MRPL16, MRPL17, MRPL18, MRPL20,
MRPL21, MRPL22, MRPL23, MRPL24, MRPL27, MRPL28, MRPL3, MRPL30, MRPL35, MRPL37, MRPL38, MRPL4, MRPL40, MRPL41, MRPL43, MRPL44, MRPL45, MRPL46, MRPL47, MRPL48, MRPL49, MRPL50, MRPL53, MRPL54, MRPL55,
MRPL57, MRPL9, MRPS11, MRPS12, MRPS16, MRPS17, MRPS18B, MRPS18C, MRPS2, MRPS22, MRPS23, MRPS24, MRPS25, MRPS26, MRPS27, MRPS28, MRPS30, MRPS31, MRPS33, MRPS34, MRPS5, MRPS7, MT1A, MT1B, MT1H,
MTG1, MTG2, MTPAP, MTRF1L, MVD, MYBL2, MYH9, MYL12A, NAA25, NAE1, NANOGNB, NARS2, NBAS, NDOR1, NDUFA11, NDUFA3, NDUFA5, NDUFA8, NDUFAB1, NDUFAF1, NDUFAF2, NDUFAF7, NDUFAF8, NDUFB10, NDUFB2,
NDUFB4, NDUFB5, NDUFB7, NDUFB8, NDUFC1, NDUFC2, NDUFS2, NDUFS5, NDUFS7, NDUFS8, NDUFV1, NDUFV2, NFRKB, NOA1, NOC3L, NOC4L, NOL11, NOP2, NOP53, NOTCH2NLA, NRBF2, NSMCE1, NSMCE2, NSMCE3, NSMCE4A,
NSUN4, NUMA1, NXF1, NXT1, ODF1, OIP5, OLA1, OTUD5, PARS2, PDE6H, PDSS1, PELO, PFN1, PIGC, PIGY, PIK3C3, PIK3CA, PIK3R4, PLA2G10, PMVK, PNKP, POLR1D, POLR1E, POLR1G, POLR2M,
POLR3G, POLRMT, POM121, POTEG, PPIL1, PPP1CA, PPP1R15B, PPP2CA, PPP6C, PRAC1, PRB1, PRB4, PRDM10, PRKRA, PRKRIP1, PRP4K, PSAT1, PSMC5, PSMG2, PTCD3, PTDSS1, PTMS, PTPMT1, PTPN20, PYURF,
QRSL1, RAB1B, RARS2, RBFA, RBM28, RBM5, RBM7, RCN2, REV3L, REXO2, RFC1, RHOA, RMI1, RMI2, RMND1, RNF103-CHMP3, RNF168, RNF8, RPL10, RPN1, RPN2, RPP25L, RPUSD4, RTCB, RTN4IP1,
RTRAF, RTTN, RUMY4, SARS2, SASS6, SCAP, SCO2, SHLD2, SHQ1, SIGLEC11, SINHCAF, SLC25A26, SLC25A38, SLC25A5, SLIRP, SLITRK2, SMIM7, SMS, SNRPA, SNRPC, SOD2, SOFU1, SOX17, SPRR1B, SRM,
SRP72, SRPRB, SSBP1, ST3GAL1, STARD7, STN1, STX4, STX5, SUCLA2, SUGT1, SUPT4H1, SVBP, SYNCRIP, TAF1D, TAFAZZIN, TAGLN2, TAMM41, TEFM, TELO2, TEN1, TFAM, TFB1M, TFB2M, TFDP1, THG1L,
TIMM22, TIMM29, TLK2, TM2D3, TMEM126B, TMEM230, TMEM242, TNPO1, TOE1, TOMM20, TPRKB, TRAIP, TRIM37, TRMT6, TRMT61A, TRUB2, TSFM, TTC19, TTC4, TTF2, TUBG2, TUFM, TWNK, TXNRD1, UBA3,
UBA6, UBE2H, UBE2S, UCHL5, UQCR10, UQCRC1, UQCRC2, UQCRH, UQCRQ, UROD, USP8, UTP23, VARS2, VEZT, VHL, VMA21, VPS13D, VPS37A, VPS72, VRK1, VTI1B, WDR7, WDR74, WNK1, XAGE3,
XRCC3, XRN1, YARS2, YWHAE, ZC3H18, ZMAT5, ZNF141, ZNF236, ZNF285, ZNF658, ZNF705D, ZNF85, ZNF98
